GO term: glomerular filtration
Species: Gallus gallus
Database: Gene Ontology annotations
Description: The process in which plasma is filtered through the glomerular membrane which consists of capillary endothelial cells, the basement membrane, and epithelial cells. The glomerular filtrate is the same as plasma except it has no significant amount of protein.
Identifier: GO:0003094
Parent terms: is a renal filtration
Aspect: biological process
Evidence codes: IBA biological aspect of ancestor; IEA electronic annotation

Genes annotated directly (1):
- TBC1D8B (TBC1 domain family member 8B): involved in, IBA; IEA

Genes annotated directly: involved in, IEA (7):
A0A1D5PL70, CD34, JCHAIN, KIRREL1, MYO1E, SULF1, SULF2
